Disease: Saul-Wilson syndrome
Species: Caenorhabditis elegans
Database: Alliance of Genome Resources disease annotations
Description: A bone development disease characterized by early developmental delay primarily involving speech, distinct facial features, short stature, brachydactyly, clubfoot deformities, cataracts, and microcephaly that has material basis in heterozygous mutation in the COG4 gene on chromosome 16q22.1.
Identifier: DOID:0111673
Synonyms: MICROCEPHALIC OSTEODYSPLASTIC DYSPLASIA; microcephalic osteodysplastic dysplasia, Saul-Wilson type; SWILS
Parent terms: is a autosomal dominant disease; is a osteochondrodysplasia
Evidence codes: IEA electronic annotation; IMP mutant phenotype

Associated genes (1):
- cogc-4 (Conserved oligomeric Golgi complex subunit 4): implicated via orthology, IEA based on COG4 (Hsa), cog4 (Dre)

Shown not to apply (1):
- cogc-4 : not implicated, IMP (av107) PMID:33688625
